Organism: Homo sapiens
Source: Probes & Drugs

Targets (38):
- CACNA2D1 (calcium voltage-gated channel auxiliary subunit alpha2delta 1): inducer
- CACNB4 (calcium voltage-gated channel auxiliary subunit beta 4): inducer
- CACNG2 (calcium voltage-gated channel auxiliary subunit gamma 2): inducer
- CACNA1C (calcium voltage-gated channel subunit alpha1 C): inducer
- CACNG4 (calcium voltage-gated channel auxiliary subunit gamma 4): inducer
- CACNB2 (calcium voltage-gated channel auxiliary subunit beta 2): inducer
- CACNA1B (calcium voltage-gated channel subunit alpha1 B): inducer
- ABCB11 (ATP binding cassette subfamily B member 11): cellular pActivity 4.12
- CACNA1D (calcium voltage-gated channel subunit alpha1 D): inducer
- CACNG7 (calcium voltage-gated channel auxiliary subunit gamma 7): inducer
- ESR1 (estrogen receptor 1): biochemical pActivity 5.08
- GROL: biochemical pActivity 4.47
- CACNG8 (calcium voltage-gated channel auxiliary subunit gamma 8): inducer
- CACNA1G (calcium voltage-gated channel subunit alpha1 G): inducer
- VDR (vitamin D receptor): agonist; drug target
- CACNB3 (calcium voltage-gated channel auxiliary subunit beta 3): inducer
- CACNA2D4 (calcium voltage-gated channel auxiliary subunit alpha2delta 4): inducer
- CACNA1I (calcium voltage-gated channel subunit alpha1 I): inducer
- CACNG1 (calcium voltage-gated channel auxiliary subunit gamma 1): inducer
- PTGS1 (prostaglandin-endoperoxide synthase 1): biochemical pActivity 4.69
- TGR: biochemical pActivity 4.35
- CACNA1F (calcium voltage-gated channel subunit alpha1 F): inducer
- CACNB1 (calcium voltage-gated channel auxiliary subunit beta 1): inducer
- TST (thiosulfate sulfurtransferase): biochemical pActivity 4.03
- GROS: biochemical pActivity 4.47
- CACNA1A (calcium voltage-gated channel subunit alpha1 A): inducer
- HSPD1 (heat shock protein family D (Hsp60) member 1): biochemical pActivity 4.35
- CACNG5 (calcium voltage-gated channel auxiliary subunit gamma 5): inducer
- CACNA2D2 (calcium voltage-gated channel auxiliary subunit alpha2delta 2): inducer
- CACNG3 (calcium voltage-gated channel auxiliary subunit gamma 3): inducer
- CACNG6 (calcium voltage-gated channel auxiliary subunit gamma 6): inducer
- ADRA1A (adrenoceptor alpha 1A): biochemical pActivity 4.61
- CACNA1S (calcium voltage-gated channel subunit alpha1 S): inducer
- CACNA2D3 (calcium voltage-gated channel auxiliary subunit alpha2delta 3): inducer
- CACNA1H (calcium voltage-gated channel subunit alpha1 H): inducer
- HSPE1 (heat shock protein family E (Hsp10) member 1): biochemical pActivity 4.35
- AMPC: biochemical pActivity 5.25
- CACNA1E (calcium voltage-gated channel subunit alpha1 E): inducer

Compound: ERGOCALCIFEROL
